Organism: Gallus gallus
Source: Gene Ontology annotations
Aspect: biological process
Evidence codes: IBA biological aspect of ancestor; IEA electronic annotation; ISS sequence or structural similarity

Genes annotated directly (4):
- FLCN (folliculin): involved in, ISS
- PREX1 (phosphatidylinositol-3,4,5-trisphosphate dependent Rac exchange factor 1): involved in, IBA
- PREX2 (phosphatidylinositol-3,4,5-trisphosphate dependent Rac exchange factor 2): involved in, IBA
- TNFAIP8L1 (TNF alpha induced protein 8 like 1): involved in, IBA; ISS

Genes annotated directly: involved in, IEA (11):
SIRT1 PRKAA2 A0A8V0ZBQ3 PDCD6 RPS6KA1 NPRL3 DEPTOR LOC419242 TSC2 ENDOG UBR1

Genes annotated directly: involved in, IBA; IEA (5):
- MINAR1 (membrane integral NOTCH2 associated receptor 1)
- MAPKAPK5 (mitogen-activated protein kinase-activated protein kinase 5)
- TBC1D7 (TBC1 domain family member 7)
- DDIT4 (DNA damage inducible transcript 4)
- A0A8V1AFM6

Further genes annotated to more specific terms (23):
TMEM173, GATSL2, ATXN3, DEPDC5, KICS2, NPC1, UBE3A, RNF152, RPS6KB1, SESN1, ATM, OTUD7B, NLK, STK11, GATSL3, SZT2, KPTN, YWHAG, SESN3, YWHAZ, SESN4, ITFG2, SESN2

GO term: negative regulation of TOR signaling
Any process that stops, prevents, or reduces the frequency, rate or extent of TOR signaling.
Identifier: GO:0032007
Synonyms: down regulation of TOR signaling pathway; down-regulation of TOR signaling pathway; downregulation of TOR signaling pathway; negative regulation of target of rapamycin signaling pathway; negative regulation of target of rapamycin signalling pathway; negative regulation of TOR signaling pathway
Parent terms: is a regulation of TOR signaling; is a negative regulation of intracellular signal transduction
Regulates: negatively regulates TOR signaling
Child terms with annotated genes: negative regulation of TORC2 signaling (3); negative regulation of TORC1 signaling (30)
